Organism: Homo sapiens
Source: Comparative Toxicogenomics Database

Marker or mechanism genes (4):
- ASPG (asparaginase): PMID 65671
- KNG1 (kininogen 1): PMID 7623993
- LTB4R (leukotriene B4 receptor): PMID 10934231
- NLRP3 (NLR family pyrin domain containing 3): PMID 19767079

Disease: Anaphylaxis
Identifier: MESH:D000707
